# U4 snRNA binding

Organism: Arabidopsis thaliana
Source: Gene Ontology annotations
Aspect: molecular function
Evidence codes: IBA biological aspect of ancestor; IEA electronic annotation

Binding to a U4 small nuclear RNA (U4 snRNA).

Genes annotated directly (3):
- AT2G05720 (Transducin/WD40 repeat-like superfamily protein): enables, IBA
- LIS (WD-40 repeat family protein / small nuclear ribonucleoprotein Prp4p-like protein): enables, IBA
- U6-29 (ncRNA): enables, IEA

Identifier: GO:0030621
Parent terms: is a snRNA binding
